Cell type: CD4 T cells, Pancreas
Species: Mus musculus
Database: singleCellBase
Subtypes: Lag3, Pdcd1 (PD-1), Ctla4, Icos; CD44, Cd200, Ccr7; CD4+ T cells
Papers: Single-cell RNA sequencing reveals compartmental remodeling of tumorinfiltrating immune cells induced by antiCD47 targeting in pancreatic cancer | CCL5 mediates CD40-driven CD4+ T cell tumor infiltration and immunity | The Gustatory Sensory G-Protein GNAT3 Suppresses Pancreatic Cancer Progression in Mouse | Single-cell transcriptomes of pancreatic preinvasive lesions and cancer reveal acinar metaplastic cells heterogeneity | Regulatory T cell depletion alters the tumor microenvironment and accelerates pancreatic carcinogenesis
Tissue: Pancreas

Markers, PMID 31771616 (1):
NA

Markers, PMID 31771616 (1):
NA

Markers, PMID 32324594 (1):
- Tnfrsf4 (tumor necrosis factor receptor superfamily, member 4)

Markers, PMID 32882403 (3):
- Cd3e (CD3 antigen, epsilon polypeptide)
- Ptprc (protein tyrosine phosphatase receptor type C)
- Cd4 (CD4 antigen)

Markers, PMID 32908137 (1):
- Il18r1 (interleukin 18 receptor 1)

Markers, PMID 31911451 (3):
- Cd3e (CD3 antigen, epsilon polypeptide)
- Ptprc (protein tyrosine phosphatase receptor type C)
- Cd4 (CD4 antigen)
